# cilium-dependent cell motility

Organism: Homo sapiens
Source: Gene Ontology annotations
Aspect: biological process
Evidence codes: IBA biological aspect of ancestor; IEA electronic annotation; IMP mutant phenotype; ISS sequence or structural similarity; NAS non-traceable author statement

Cell motility due to the motion of one or more eukaryotic cilia. A eukaryotic cilium is a specialized organelle that consists of a filiform extrusion of the cell surface. Each cilium is bounded by an extrusion of the cytoplasmic (plasma) membrane, and contains a regular longitudinal array of microtubules, anchored basally in a centriole.

Genes annotated directly (12):
- CCDC39 (coiled-coil domain 39 molecular ruler complex subunit): involved in, IMP PMID:21131972; IBA
- DNAAF2 (dynein axonemal assembly factor 2): involved in, IMP PMID:19052621; IBA; IEA
- DNAH1 (dynein axonemal heavy chain 1): involved in, NAS PMID:9373155
- DNAH17 (dynein axonemal heavy chain 17): involved in, NAS PMID:9373155
- DNAH2 (dynein axonemal heavy chain 2): involved in, IMP PMID:30811583; NAS PMID:9256245
- DNAH3 (dynein axonemal heavy chain 3): involved in, NAS PMID:9256245
- DNAH7 (dynein axonemal heavy chain 7): involved in, NAS PMID:9373155
- DNAH8 (dynein axonemal heavy chain 8): involved in, NAS PMID:9373155
- DRC1 (dynein regulatory complex subunit 1): involved in, IMP PMID:23354437; IBA
- DRC2 (dynein regulatory complex subunit 2): involved in, IBA
- EFHC1 (EF-hand domain containing 1): involved in, IBA
- RFX3 (regulatory factor X3): involved in, ISS; IEA

Further genes annotated to more specific terms (208):
DNAH14, NME5, DNAI3, DRC7, DNAAF11, CFAP52, TMEM217, TTC12, SLC9B2, SLC9B1, DDX4, PSMA6, CEP128, MAFIP, DYNLL2, PSME3, CFAP107, ROPN1L, SPEM1, ARMC2, DRC9, EFHB, CFAP45, CFAP43, GK2,
DZIP1, CFAP161, CATSPERH, TBC1D21, TNP1, RSPH3, TEKT1, ARMC3, CEP78, DRC8, CATSPERE, MYCBPAP, PSMA8, CFAP90, RSPH14, SPACA9, CLXN, CATSPER3, PSMB6, LRRC23, CCNYL1, CIMIP2A, CFAP58, CFAP210, CFAP61,
CYB5D1, PSMA2, TMEM232, NME7, ADCY3, CFAP77, TEKT3, CFAP206, LDHC, CFAP251, FSIP2, CFAP276, SEPTIN12, DNAH12, SPAG8, SPMIP6, RSPH4A, PSMB7, TEKT5, TTLL3, DRC11, ZMYND12, TXNDC2, CATSPER2, CEP131,
PIERCE2, DYDC1, QRICH2, DNAH5, ROPN1, ODAD3, TTLL5, SPEF2, CATSPERT, DRC10, CFAP68, CFAP44, INTS13, IFT81, FBXL13, NSUN7, DNAH6, CFAP47, CATSPERB, SPMIP8, CATSPER4, CFAP53, CCDC181, PSMB4, PRM3,
SPMIP10, CIMIP2C, ODAD4, SMCP, ARMC12, CFAP65, TTC21A, SORD, TPGS1, TEX101, RSPH6A, TUBA1A, PSMB3, TEKT4, SPMIP9, PIERCE1, CCDC40, MNS1, DRC4, CFAP95, TUBA3D, DNALI1, ENKUR, PSMB5, TEKTIP1,
PACRG, FAM170A, HOATZ, EFCAB6, CIMAP1A, DYNC2H1, CFAP46, PSMA4, CATSPER1, CFAP126, SPEM3, PRSS55, CFAP97D1, LRRC46, PSMB1, TEKT2, GARIN2, TSSK6, AKAP3, VDAC3, TLE6, DNAH9, TTLL8, TTLL1, ING2,
SPMIP11, ATP2B4, CFAP157, CCDC38, CATSPERQ, LZTFL1, IQUB, RSPH9, EFHC2, EFCAB9, PFN4, SAXO4, CFAP20, PSMA3, DNHD1, BBS2, PSMA5, CFAP54, PSMA1, MEIG1, DNAH11, CATSPERD, GAPDHS, SEPTIN4, ODAD1,
TSSK4, KLC3, PSMB2, BBOF1, NME8, CFAP69, CATSPERZ, DUSP21, TEKTL1, CFAP141, ODAD2, YIF1B, ATP1A4, DRC5, CATSPERG, PSME4, DNAAF5, DRC3, CCDC146, CABS1, RSPH1, RIBC1, DNAI1, RIBC2, AKAP4,
DNAJB13, SLC22A16, DNAAF6, CFAP144, TUBB4B, ROPN1B, PSMA7, DNAH10

Identifier: GO:0060285
Synonyms: cilium cell motility; microtubule-based flagellar cell motility
Parent terms: is a cilium or flagellum-dependent cell motility
Child terms with annotated genes: flagellated sperm motility (206); cilium movement involved in cell motility (218)
